Organism: Bos taurus
Source: Gene Ontology annotations
Aspect: molecular function
Further genes annotated only to more specific terms: 349
Evidence codes: IEA electronic annotation

Genes annotated directly (1):
- RRAGB (Ras related GTP binding B): enables, IEA

GO term: guanyl ribonucleotide binding
Binding to a guanyl ribonucleotide, any compound consisting of guanosine esterified with (ortho)phosphate or an oligophosphate at any hydroxyl group on the ribose moiety.
Identifier: GO:0032561
Parent terms: is a guanyl nucleotide binding; is a purine ribonucleotide binding
Child terms with annotated genes: GTP binding (332); GMP binding (1); GDP binding (39); cGMP binding (12); cyclic-di-GMP binding (1); 2',3'-cyclic GMP-AMP binding (2)
